# intermediate stratum of r4Lim

Organism: Mus musculus
Source: Enrichr library Allen Brain Atlas
Set type: genes expressed above or below the brain average in a brain structure
Resource: http://www.brain-map.org/

Up-regulated or higher (301):
S1pr2 Med4 Crygs Styxl1 Smad6 Evpl Wnt10b Pappa Surf2 Plxna3 Krt25 Dbh Cdca7 Gem Tmem207 Mogs Zfand2a Bud23 Pard3b Kcnj14 Hibch Zdhhc3 Ttc9c Popdc3 C10ORF76
Wee2 Nudt7 Cdx4 Wdr5b Ppig Prdx1 Upp2 Adamts14 Nup42 Mep1b Or4c3 Lrrc61 Dcaf10 Nod1 Mrap2 Hsf2bp Ctxn2 Lrrc27 Phospho1 Glra4 Lgals1 Ino80d Gjb1 Tbc1d2b Pcyt1b
Mmp9 Rinl Rfk Tsen2 Mtap LOC390937 Orc5 Kat2b Slc45a3 Fermt3 ZNF449 Matn3 Atp5pf Klk7 Prune2 Cast Parva Mrgprf Gsdmd Prr5l Ppp2r2b Tbc1d2 Mrpl22 Pycr3 Il4
Pip Tasp1 Cpvl Siah3 Aqp9 Gpr75 Rps6kb1 Tnk1 Batf Phox2b Slc18a3 Slc19a2 Cd151 Zp3 Atmin Gins4 Casp14 Ms4a5 Tlx1 Slc35b2 Mrpl12 Tmem143 Qtrt2 Cisd2 Sla2
Vsx1 Pigz Stk31 Orc1 Fbn2 C19ORF24 Sgca Rhbdd3 Gcsh G0s2 Unc5cl Nsmaf Blmh N4bp2 Kcnk9 Trex2 Kcnq4 Eral1 Lsm3 Lyzl4 Slc2a9 Ppl Mppe1 Mrps2 Pfn3
Gfi1 Agmat Trip4 Pigo Stk32a Capn2 Samd11 Topbp1 Tgm1 Krt13 Srpra Fkbp11 Gpc2 Ccr7 Vac14 Nectin4 Spdya Cdk1 Rab8a Sftpc Eif1ad Clec4a2 Esyt1 Fes Col14a1
Cdkn2d Chodl Csad Taf6l Stat3 Cdv3 Pomt1 Ano4 Grhpr Cep290 Dcun1d4 Wdr59 Tigd3 Map3k13 Sarm1 Dipk1a Immp2l Tmigd1 Il1rl1 Gstm3 Reg3a Tubb4a Tsks Vps18 Gjb5
Ctse Or51i1 Senp5 Calcb Slc39a14 Tnk2 Mrgprx1 Slc35h1 Tmem86b Kif12 Ccdc110 Mrpl41 Scamp1 Cimap1a Diaph3 Zmym1 Arrdc3 Hspb2 Allc Eif5a2 Icam4 Sap30l M6pr Itpr3 F10
Pcolce2 Hes6 Aktip GZMH P2ry2 Bltp3a Pkn3 Pglyrp2 Fbxo40 Eif6 Gpr143 Golt1a Pigh Rpp14 P2rx6 Fbln7 Ankrd16 Dis3 Lysmd1 Mecom Pdgfd Nudt22 Mak16 C11ORF52 Lpin1
Rnaseh2a Flnc Tti2 Sv2c Fnta Hycc1 Gnat1 Tmprss5 Clpb Gsr Gabrp Mrpl47 Pcbp3 Ca1 Epc2 Ttll9 Rrp36 ZNF566 Txndc8 Ublcp1 Tnfsf14 Nmb Wdr41 C10ORF10 Yeats2
Muc6 Ppp1r3g Vipr2 Hmox1 Lap3 Tcf15 Gsdme Nif3l1 Itga3 Bcl7b Zfp654 Art3 Peli3 Dmrt3 Cd300c Ptcd2 TPD52L3 Rnd3 Kazald1 Plcd4 Brix1 Atr Slc6a4 Faf1 S100b
Tmem213 Klhl15 Dnai7 Fstl1 Dqx1 Lsg1 Ubr1 Ccr3 Cripto Alkbh4 Pax8 Ttn Rgs19 Tlr7 CST9L Samd3 Syt15 Kctd15 Kcnj1 Pms2 P2rx5 Ufd1 Entpd3 Hccs Dppa4
Tatdn1

Down-regulated or lower (300):
Ralgapb, Lypd5, C1qtnf2, Epha2, Igf2r, Klrb1, Rhbg, Neurl2, Rnf215, Nedd8, Tom1, Mtrf1l, Tmem119, Ssr4, Ilk, Glce, Mpzl3, Gsc2, Slc6a16, Tom1l1, Osgep, Gtf3c4, DEFB116, Alpk3, Vax1,
Olah, Kdm2a, Sh2d7, St14, Phf3, Fancl, Il5, Cdon, Mrpl14, Lcn6, Galnt5, Spata24, St6galnac5, C8ORF76, Trem1, Grin2d, Ugt2b5, Ppp1r1a, Magohb, Ankrd34a, Npff, Drd1, Alg3, Pcdha3, Pdzrn4,
Bex4, Cldn4, Smad5, Gldc, Six5, ZNF384, Zfp551, Pcdhgb6, ZNF648, Hyal1, Lama4, KIF4A, Osr1, Aloxe3, Mc3r, Ppp1r16a, Pgk2, Ifne, Serpinb11, St6galnac2, Ube2z, Lamp3, Hpcal4, Cntnap3, Frmpd2,
Vwde, Fam120c, Mdm4, Cpne5, Fzd3, Themis, Cebpa, Slc46a2, 1700024G13Rik, Mettl22, Adh4, Cntln, Mtnr1b, Tor3a, Hipk2, Grb7, Meig1, Rgs12, Fos, Spns3, Zdhhc11, INS, Pnliprp2, Fgf6, Dnai3,
Snrnp40, Trpc7, Psme3ip1, Rab21, Tmem239, Agap2, Kcnf1, Rgsl1, Fam167a, Or9q1, Kctd12, Nrarp, Adam11, Fam124a, Gpa33, D2hgdh, Ramp2, Utp4, Nags, Aass, Nlrp12, Sh3bp2, Hspa12b, Safb, Cpxm2,
Kdm6a, Crx, Lax1, Nsl1, Cpne7, Gpr142, Prg2, Dntt, Gata5, Ndp, ZNF616, Phf2, Setdb1, Ncoa3, Prox1, Ffar3, Ambn, Aif1, C6ORF15, Trpc3, Tnfrsf8, Cbx7, Ppic, Nlrc4, Fsd2,
C3ar1, Pck2, Il16, Kcng3, Prr14, Tnfrsf18, Zfp641, Arl4a, Susd5, Nat8b-ps, Pcsk4, Pum2, Txndc2, Apobec4, Nt5c2, Zmym3, Cytip, Taar9, C1qb, Foxj2, Tmem237, Adsl, Aebp1, Chml, OR5J2,
Npas2, Prf1, Kmt5b, Tceanc, C6ORF141, Hpdl, Taf6, Slc13a2, Mettl8, Sdc3, Col8a1, Tgfb1, C4ORF36, Cdh1, Snx33, Fcgr2b, C1ORF95, KIAA1751, Mixl1, Zfp865, Kprp, Pcca, Tnrc6c, Brdt, Pbxip1,
Cxcr1, Hsd17b6, Atf7, Ctsh, Pcdha11, Tnfsf13, Adam30, Tmem52, Hoxb1, Cpsf7, Rgs8, Hrh2, Zfp354a, Lrrtm2, Slc1a3, Hes1, Pcdha7, Gpr20, Pkd1l2, Nos3, Unc5d, Slco2a1, Cd36, LOC102288414, Sergef,
Bmp2, Or6b1, Cpne2, Gask1b, Sar1a, Capsl, Gpr146, Foxg1, Csnk2a2, Smagp, Or2t6, Slc25a38, Btg4, Snai2, Fer1l5, Gprasp3, Opn3, Tbc1d1, Myod1, Nr2c2, Unk, Smc1b, Ticam1, Fcer1g, Polq,
Cyyr1, Suclg2, Khsrp, Atp7a, Acmsd, Lrrk2, Lrrc38, Opn4, Rgma, Pde7b, Osbpl3, Txnip, Lpar5, Fam181b, Pate2, Pdx1, Mustn1, Sema3g, Tpm3, Lrrc15, Marveld1, C2ORF81, Slc39a1, Armc10, Myom3,
Fshr, Arl15, Serp2, Pcdhga7, Sh3yl1, Otoa, Cpa3, Txn2, Gemin4, Cxcl10, Gria1, Ccdc125, Zfp207, Tcfl5, Lpxn, Ccdc63, Col8a2, Uggt2, Flrt3, Atf5, Pprc1, Cxcl14, Wfdc5, Sycp3, Pcdhga10
